Organism: Xenopus tropicalis
Source: Gene Ontology annotations
Aspect: biological process
Evidence codes: IBA biological aspect of ancestor

Genes annotated directly (1):
- syne2 (spectrin repeat containing, nuclear envelope 2): involved in, IBA

Further genes annotated to more specific terms (35):
- agfg1 (ArfGAP with FG repeats 1)
- ankle2 (ankyrin repeat and LEM domain containing 2)
- bend3 (BEN domain containing 3)
- brox (BRO1 domain and CAAX motif containing)
- chmp2a (charged multivesicular body protein 2A)
- chmp4b (charged multivesicular body protein 4B)
- chmp4c (charged multivesicular body protein 4C)
- chmp5 (charged multivesicular body protein 5)
- chmp6 (charged multivesicular body protein 6)
- chmp7 (charged multivesicular body protein 7)
- ctdnep1 (CTD nuclear envelope phosphatase 1)
- gin1 (gypsy retrotransposon integrase 1)
- lemd3 (LEM domain containing 3)
- lmna (lamin A/C)
- lmnb1 (lamin B1)
- lmnb2 (lamin B2)
- lmnb3 (lamin B3)
- ndc1 (NDC1 transmembrane nucleoporin)
- nsfl1c (NSFL1 (p97) cofactor (p47))
- nup205 (nucleoporin 205kDa)
- nup54 (nucleoporin 54kDa)
- nup93 (nucleoporin 93kDa)
- ppp1cc (protein phosphatase 1, catalytic subunit, gamma isozyme)
- reep4 (receptor accessory protein 4)
- rrp8 (ribosomal RNA processing 8)
- seh1l (SEH1 like nucleoporin)
- sirt2 (sirtuin 2)
- spast (spastin)
- tmem43 (transmembrane protein 43)
- tor1a (torsin family 1, member A (torsin A))
- tor1b (torsin family 1, member B (torsin B))
- ubxn2a (UBX domain protein 2A)
- ubxn2b (UBX domain protein 2B)
- uspl1 (ubiquitin specific peptidase like 1)
- XB5759208 (protein brambleberry-like)

GO term: nucleus organization
A process that is carried out at the cellular level which results in the assembly, arrangement of constituent parts, or disassembly of the nucleus.
Identifier: GO:0006997
Synonyms: nuclear organisation; nuclear organization
Parent terms: is a organelle organization
Child terms with annotated genes: karyogamy (1); nuclear envelope organization (24); nuclear pore organization (6); nucleolus organization (3); spermatid nucleus differentiation (1); nuclear body organization (1); nuclear pore localization (4)
